Compound: diclofenac
Species: Homo sapiens
Database: DrugCentral

Targets (16):
- AKR1B10 (aldo-keto reductase family 1 member B10): pIC50 5.72; enzyme
- AKR1C3 (aldo-keto reductase family 1 member C3): pIC50 5.59; enzyme
- ASIC3 (acid sensing ion channel subunit 3): blocker; pIC50 4; ion channel
- CXCL8 (C-X-C motif chemokine ligand 8): pIC50 8.1; cytokine
- CXCR1 (C-X-C motif chemokine receptor 1): pIC50 7.92; gpcr
- PPARG (peroxisome proliferator activated receptor gamma): antagonist; pKi 6.2; nuclear hormone receptor
- PTGS1 (prostaglandin-endoperoxide synthase 1): inhibitor; mechanism of action; pIC50 7.52; enzyme
- PTGS2 (prostaglandin-endoperoxide synthase 2): inhibitor; mechanism of action; pIC50 7.7; enzyme
- TRPA1 (transient receptor potential cation channel subfamily A member 1): pEC50 4.25; ion channel
- TRPM3 (transient receptor potential cation channel subfamily M member 3): blocker; pIC50 5.2; ion channel
- TTR (transthyretin): pKd 6; secreted
- UGT1A1 (UDP glucuronosyltransferase family 1 member A1): pKi 4.28; enzyme
- UGT1A10 (UDP glucuronosyltransferase family 1 member A10): pKi 4.55; enzyme
- UGT1A6 (UDP glucuronosyltransferase family 1 member A6): pKi 4.64; enzyme
- UGT1A7 (UDP glucuronosyltransferase family 1 member A7): pKi 4.72; enzyme
- UGT1A9 (UDP glucuronosyltransferase family 1 member A9): pKi 4.96; enzyme
